X-linked chronic idiopathic intestinal pseudo-obstruction
Drosophila melanogaster, Alliance of Genome Resources disease annotations

An intestinal pseudo-obstruction that has material basis in mutations in the FLNA gene on chromosome Xq28.

Identifier: DOID:0080681
Synonyms: CIIP; CIIPX; CIIP, X-LINKED; Congenital Idiopathic Intestinal Pseudoobstruction; Intestinal pseudoobstruction chronic idiopathic; Intestinal Pseudoobstruction, Neuronal, Chronic Idiopathic, with Central Nervous System Involvement
Parent terms: is a X-linked recessive disease; is a intestinal pseudo-obstruction
Evidence codes: IEA electronic annotation

Associated genes (1):
- cher (cheerio): implicated via orthology, IEA based on FLNA (Hsa)
